# proepicardium development (GO:0003342)

Organism: Mus musculus
Source: miEAA, GO Annotations indirect mature

microRNAs (14):
- mmu-miR-15a-5p
- mmu-miR-122-5p
- mmu-let-7b-5p
- mmu-miR-5107-5p
- mmu-miR-541-5p
- mmu-miR-297a-5p
- mmu-miR-125b-1-3p
- mmu-miR-301b-3p
- mmu-miR-30e-5p
- mmu-miR-425-5p
- mmu-miR-338-3p
- mmu-miR-140-5p
- mmu-miR-150-5p
- mmu-miR-340-5p
